YOX1 (Yox1p)
Saccharomyces cerevisiae, TFLink, small- and large-scale evidence

Targets (923):
TEF4, DJP1, TIR1, VPS3, ZRT1, CLN2, ARI1, CHS7, DOT5, MTQ2, GPA1, SPS4, VRG4, RPL11B, TRM12, ATG22, PET309, ICL1, PHO3, KIN3, TPK2, GEP3, PUP3, ADY2, CIN2,
RVB1, YPS3, SNT1, MSB4, VMA21, YCK3, ALD3, OPT1, HXT2, HMRA2, SUE1, PMP1, SUC2, FLO9, RIM13, PAU3, MUP3, TRX1, DSE4, BOP2, MER1, SOL1, ISR1, MSS11, SOL4,
HOF1, APL3, MLS1, SAP1, YEA4, FIS1, FKH2, NUP159, ROX1, STE6, CPR1, RPS2, MSO1, GOR1, RMI1, MSP1, CEX1, TKL1, PFA4, AIM45, SEC17, BAT1, TIF34, RGA1, STE14,
RMD1, ACH1, PRM4, YPR1, GYP7, UBP2, HBN1, APP1, SHE1, YPI1, TSC10, IDH1, PTR2, RPL27B, TGL4, PMA1, TY3B-I, TIM13, GLN1, MCM5, KAR4, NDJ1, RTS3, CTT1, GIS4,
BSP1, CAF130, MNL2, COQ10, HO, YPT10, CBP3, RPL31B, PAU6, MRPS16, BSD2, RPS0B, CHL4, HSP26, IKI3, NGG1, CYC7, AXL2, DMC1, PRY1, GSY2, RFX1, TRP2, BBP1, PEX18,
HSP31, RTC1, ALR2, SPG4, RPL30, MCM4, AVT4, RCR1, IZH3, PFD1, SUR7, TRP4, ERG12, MRX12, BAG7, SVS1, PET117, SSA4, SVP26, CNE1, SNO1, IMA1, MSK1, CLB6, PLB2,
MRPL1, CHA1, RAD51, UTP20, PTC3, HTB1, SSE1, PAN6, SLC1, GAT2, PAU10, CUP9, AUA1, PRP21, SEF1, RAD54, PDC1, FAU1, SMF1, SED1, VID24, SWP82, FAR1, IZH4, HIR2,
YDC1, MCM7, FMP48, GRE1, TPO3, ATX1, ATG34, PFS1, KIN4, VTH2, AUS1, SKG3, ACS1, MTW1, CUE2, PHO4, STE2, HNT3, COR1, MIC27, RSC3, GGA2, FRA1, NOG1, RPH1,
LNP1, ALD6, STF1, TVP23, RAX2, STL1, ARN1, PUN1, CSH1, DNF1, DOM34, ICS2, SEC63, APS3, OCA2, POP3, LOT6, CKB2, CPS1, RPS6A, GPN2, SPB1, PTH2, GPP2, TIR2,
RPS1A, RGI2, PTP3, USE1, SHP1, RML2, AAD16, AAT1, STP3, RPS1B, KAR3, PRM1, SSA2, NSI1, PAH1, OSW2, PGA2, RBG1, BSC1, DAT1, LYS1, ROM1, RPL37B, MAL32, MGS1,
PRY2, NNF1, MTC6, HTA2, STE18, PCK1, MFA2, KTR7, AIM7, PAM16, TGS1, PCL5, BIO3, UBP6, ATP6, BRR2, YBT1, RTC3, MIX17, MCD1, GIN4, NUP42, GRX8, HCH1, SFK1,
NUG1, VMA5, PPT2, FCY2, ADE1, CCW12, SST2, TDA6, SPE1, RPL29, GSC2, CLD1, ARG4, RPL40B, LAP3, HIF1, STO1, OYE2, ADH6, RPS5, NDE2, RPL15B, HST4, AEP3, HIR1,
IMA3, RPL33A, RRP14, GPG1, SGO1, PRP6, AIM33, PSK1, SHM2, ENB1, PLM2, KRE5, SYT1, PEX27, CDC6, CCC1, DIT1, NDC80, MSS1, OSH7, VMA13, HDA3, MCD4, TIR4, MYO1,
FLO11, RPS8A, RNR1, MRP51, CLN3, MNT2, CIT2, BDF1, ICT1, ECO1, GYL1, MSA1, LSM2, FPR2, PRM3, PMP2, TVP38, EMP65, AGP1, FKS1, MIA40, PAU15, BNS1, FAR11, YRF1-1,
FUS1, HSC82, ADH4, MET32, ELO1, HXK1, DTD1, ALK1, SCL1, SOR2, HSP150, OCA4, ASK1, MSS4, NRG2, SHC1, RRD1, PIN4, COS12, IRC8, MRPL25, ATG19, HNT1, NRM1, SSA1,
DNA2, MIC19, PCL2, ULI1, UPF3, MIC26, DYN2, FMP32, APE3, DCS2, RPL3, PAC2, PFK26, COS6, DIA1, CLB2, TMA17, OSW1, FYV10, AIM20, WSC4, FIG1, TEC1, DOS2, HSP33,
PST2, IRC3, HSH155, TMC1, ZPS1, PIR3, ZDS2, CRH1, HXT13, COS3, PUS9, UGA4, AGA1, KAR9, AQY2, GYP6, OM45, HHT1, HEM13, RRD2, RSM10, CTS1, TIR3, CTF8, UGA3,
FRE8, MSC1, CWP1, IQG1, NHP2, RPL32, EGT2, ECM4, FDH1, TMA108, CTA1, GIC2, DDI2, CDC33, EMP46, ADH2, SPO1, RPL36A, SUT1, MCM2, ASG7, AFI1, PAU22, PTK1, BOP3,
RAD24, KRE6, ARO4, EBS1, MSR1, MGA1, TFS1, QNS1, PRE9, SWR1, MSH4, HSP42, TRM10, PEX4, SNO4, RPL6B, HOS2, CSR1, PEX30, SWI1, UIP3, ABZ2, DYS1, SWI4, DCV1,
ZPR1, PDR15, SWI5, TAX4, HXT17, TOM6, MSN4, SEC9, TAN1, DSK2, EUG1, MRPS9, UBC9, AIM29, QDR1, MAK32, CAT2, RIM21, ELO2, MOB1, BAR1, TPO1, RIP1, RNR4, DIP5,
SNX3, YOX1, PLP1, YAT2, BDH1, RGA2, SET5, SRT1, PAU19, SIP4, PRM2, YRF1-5, COX4, SIA1, MAG1, SNX4, TPD3, VPS16, POT1, RQC1, ERR1, SLI1, ENO1, AKR2, SGA1,
INP1, TRS31, OMA1, PAU14, NCA3, HAP4, ELF1, MIG2, HYM1, SAL1, AIF1, GCV1, CLB1, TY2B-DR3, RGD2, ERG1, RRT1, ECM30, RHO1, HLR1, MNN1, SHE10, VTS1, BUD19, DSN1,
SNF5, PAU5, CDC5, SCT1, TAT1, RPL4B, MKC7, HMS1, MSE1, UBX3, SIP2, BUD20, MFA1, ISM1, KNH1, RGT2, TOS8, AIM26, MRPL33, DEF1, IGO1, MRPL24, VNX1, SSK22, ADE17,
THI13, REV7, IES4, UBP11, HXT1, SPO23, PAM1, TOA1, YKU70, SRP40, PPT1, MOH1, PAP2, YFH1, RTA1, MET1, TAF2, HPF1, FUN26, PRM6, PHO5, ASK10, YRF1-6, SNQ2, DBP1,
SPC42, MCM1, RRI2, TPO2, RSM24, SLF1, PWP2, TIP41, RSM19, KDX1, UBC6, GUT2, FOL2, RDI1, FRE1, VHT1, CPD1, YPQ1, RNR2, AFR1, SDO1, ARC15, MVB12, PXL1, ASE1,
OPT2, SFG1, SPO12, RPL16B, SSB2, KCC4, CSI2, COS8, MIG3, PRR2, SPT16, ARE2, RLP7, PHM7, RRI1, GIP2, ALY2, MSB2, COQ1, RSM18, WHI2, KTR2, NIP100, SOL2, VAB2,
COA4, TDH1, ROY1, HCM1, PLB3, JEN1, DSE1, AST2, QRI7, HSP30, PRM8, SKI2, SWM2, ENV11, BCK2, BUR6, OCH1, ECM8, MCP1, TEM1, DAM1, PDR11, SYP1, ASN2, SEC15,
FRE5, HXT10, PIR5, SEH1, PRM5, GCN20, RPS10B, MMR1, PST1, ATG41, NCP1, AOS1, FSH1, TOF1, ERG26, PAU4, SSP1, STP4, FEX1, PAU1, TY1B-A, OYE3, HXT5, PAU16, CMP2,
TIP20, GCV2, NCE102, RPL33B, CDC12, HSP12, PUT4, FUN12, MAL12, SPG1, HAP5, GRE2, SNA3, TIP1, EDC2, GSY1, MCM6, CRG1, SNU66, QCR6, NCA2, HHF1, SKN1, HSP32, WTM2,
MDL1, BUD4, PEX8, PIR1, UME1, BPH1, ALG14, HPC2, SLM4, RPL22B, GUP2, PHO11, MCM3, PUB1, ECL1, PMA2, SPC1, KIN1, YGP1, PCL1, AQR1, LCB2, RNR3, CDC16, FIT2,
CEP3, MLP1, SEC62, UIP5, ECM1, RPS14A, EIS1, FUS3, ASH1, RAD61, GCV3, ARO10, PHO86, ADH1, PHO12, ALG5, DAL2, THI7, FYV5, RRB1, SPO20, LSG1, PEP5, SRL3, PRS2,
SPT14, RER2, YRO2, YHK8, GFA1, TAF12, PRY3, DHH1, ABP140, SIM1, NRG1, ALA1, PIN2, RHO3, MRH1, CIN5, RCN2, RPL12A, DLD2, SUN4, ATF1, MBA1, FIG2, RCK1, CKS1,
RIM4, HEL2, NTH2, HGH1, PHD1, MMP1, PIG1, SUR1, HEK2, LCL1, MPC3, TRE1, YRF1-7, FRE4, CRM1, TOS4, MYO4, TIM21, ALD5, PAU8, HPT1, LST7, NMD4, RPS8B, SSA3,
PGA1, NDE1, HST2, SIT1, GIC1, TY2A-F, VPS51, YRF1-3, FMP42, FMS1, SPC72, CTF3, AGA2, PLC1, HPA3, SET4, PYC2, GDH3, VHR2, NMA2, RPL26A, NEW1, CIK1, ISY1, UBP1,
TRK1, TY2B-C, ARP4, EFM6, STE7, PDA1, ENA1, RMD6, HEM12, YPK2, SPI1, YHP1, CDC20, RPS11B, GCR1, CHS2, IAH1, SNC1, AIM21, SNF11, IGD1, RPL10, KRE29, FMP45, CHS1,
PPN1, TOS6, HXT15, IRC23, CLN1, MAM33, MIT1, BUD8, CPR4, PSF1, HXT8, SSE2, TRX2, NDI1, TUB4, TY1B-LR1, RCL1, FRE3, PGM2, UTR2, TAM41, POC4, GND1, POR2, RAD3,
MEF1, YCT1, PAU2, RPL8B, MSA2, PDR10, GPI18, YAT1, RME1, SCO1, UTH1, RCY1, NDL1, CDC53, CWC2, NCR1, NQM1, SUR2, BEM1, DBF2, RPL14B, MPD1, ASF1
